# MP:0003197 nephrocalcinosis

Organism: Mus musculus
Source: Enrichr library MGI Mammalian Phenotype 2017
Set type: genes associated with a phenotype

Genes (15):
Abcc6 Agxt Atp6v0a4 Casr Chrna3 Clcn5 Enpp1 Grhpr Invs Kl Spp1 Slc12a1 Slc34a1 Slc4a1 Umod
